Organism: Homo sapiens
Source: ChEA3 tissue library, innate immunity
Content: genes co-expressed with the factor in samples of this tissue

Co-expressed genes (300):
AC015922.5, PSAPL1, ALKAL2, ADH7, LL0XNC01-16G2.1, SNTG2, FGF10, CTD-2544L4.1, ZNF385B, RP11-266K4.1, TRPC3, BACH2, IQCJ, CNGA3, TMEM74, VLDLR, SLC5A7, ZNF883, SMIM45, SPATA31A7, SCNN1B, FBXL21P, DRD1, MAGEE2, GOLGA8F,
UPK1A, MSI1, PCDHGA9, PROX1, CICP7, RP11-78F17.3, ATP6V0CP3, ATOH1, MTND2P21, PRKCZ, KNCN, ZNF300P1, SLC29A4, PRR18, GOLGA8G, PSAT1P3, TOMM20P4, THSD7B, OR5T2, TFAP2D, ZSCAN30, CCDC33, PHLPP1, RP11-335F8.2, VN1R48P,
DEFB108B, WI2-2221J1.1, TUBBP11, PHF2P2, OR8U8, MTND5P33, MSMP, PROS2P, ECM1P1, RP11-388G3.1, RP11-109F19.1, OR5T3, RP11-712B9.5, TRIM53CP, RBMY2GP, OR5C1, BUD13P1, AC004980.10, USP17L1, EXOGP1, RP11-320P11.1, CTD-2022H16.1, CBX3P8, AC006548.26, RP11-115M14.1,
ACNATP, RP11-373N24.2, TAS2R50, RP11-162I7.2, OR10G8, CSMD1, RP11-758I14.2, CTD-2537L20.1, OR6C70, UNGP3, CDY15P, RP11-710N8.3, RP11-81B23.1, TSPY23P, REXO1L8P, MTND4P28, SPINT4, RPL32P14, DEFB113, OR10H5, LMO7DN, NR1H4, RP11-662B19.1, RP11-550A9.1, RP11-736G13.2,
RP11-453N3.1, IGHV3-37, CTD-2290P7.1, RP11-435I3.1, SGO1P2, CDY20P, OR5D18, RP4-608O15.4, SCGB2A2, RP11-326A19.2, RP11-814M22.2, MTND6P24, AC114812.9, SLC38A8, SMCO4P1, SPATA31A5, OR2AI1P, IGHV1-18, OR5F1, BRI3P1, RP11-627K11.5, FRG2GP, RP11-728L1.1, TSEN2P1, RP11-693I21.1,
OR4G3P, OR6M3P, RP4-639J15.2, RP11-450H5.4, PPP1R26P5, OR5B17, RP11-515C16.7, OR5BN2P, CALML5, CU104787.1, RP11-68I18.2, KRT18P36, OR4F4, RP11-1113C11.2, NEBL, RP11-702C7.1, CLUHP5, FMO11P, RP11-273P3.1, CFHR4, TRGV11, MTCYBP20, RP11-160C18.5, NEK4P3, RP11-485B17.10,
AC090283.3, AC004004.2, FAM47B, MED28P7, CUL4AP1, OR11I1P, RP11-362I1.2, GFRA4, SPATA19, DEFB134, TRAPPC2P4, ACTL9, PDCL3P1, CCDC34P1, CETN1, RP11-281B1.2, SERBP1P4, RP11-252A24.8, CH17-39B16.5, CCNL2P1, OBP2B, KRTAP13-2, SERPINA15P, RP11-684B20.1, RP11-321E2.8,
DRD3, IFT22, RP11-278L15.3, TUBB8P2, PPP6R2P1, RP11-294C11.5, ACVR2B, RP11-75A9.1, OR5P4P, TAAR3P, AL022578.1, NPM1P2, OR51D1, PRELID3BP7, SPANXN1, OR7E91P, OR55B1P, RPS29P2, OR6M2P, RP11-78E6.1, DEFB118, RPS3AP17, ZFP62, RP5-1014O16.1, OR5BE1P,
RP3-450M14.1, CYP46A4P, RAB9AP2, RP11-727A23.8, RP11-597K23.1, RP5-1059H15.1, RP11-572H4.1, ARMCX2, SNRPGP17, OR4C13, RP11-404G16.2, ZNF415P1, RARRES2P9, AC087762.1, OR2AJ1, TRIM80P, RP11-60C6.6, RPSAP2, RP11-138A23.1, AC009238.8, OFD1P12Y, TRO, VDAC2P1, OR52B1P, TAB3P1,
AC005351.1, RP11-754I20.3, UGT2A2, RP11-1H15.1, IRX1P1, TCP11X2, CTD-3051L14.13, OR52A4P, RP11-356I18.1, CH17-60O17.6, AC010468.3, TBX22, MAGEC2, TERF1P4, RPL23AP22, PLA2G6, RP11-285M22.2, RP11-113A11.1, RP11-500G9.1, HMGN2P19, RP11-66N5.2, AC010141.1, PANX3, TSPY3, RP11-529A4.9,
HNRNPA3P7, RP11-537H15.4, OR2J3, SHPRH, AFM, SUMO2P2, RP11-344G13.2, SLC13A4, RP11-732A19.1, FSD1, RP11-72M10.2, CTD-2158P22.1, AC096921.2, OR51N1P, AFG3L2P1, FAM120C, IGLV2-14, DUX4L28, HMGB3P12, REG1B, RP11-360K13.2, RETNLB, TMEM248P1, UGT2B4, EIF4BP5,
MUC22, TAS2R39, LLNLF-187D8.1, TLCD5, ZNF98, RP11-681L4.2, RP11-486O13.5, PLEKHA6, EIF4BP9, HNF4GP1, PRPF19P1, RP11-25D10.2, USP9YP31, AC017035.2, CACNA1B, RP11-707M1.1, MTCO3P16, TUBBP9, FBLN7, RPL23AP86, AE000661.36, OR52R1, CTD-2319I12.3, ATP4A, HMGN1P11

Transcription factor: ISL1 (ISL LIM homeobox 1)
